Organism: Mus musculus
Source: Rat Genome Database disease ontology annotations
Evidence codes: IAGP association of genotype and phenotype; ISO sequence orthology

Genes annotated directly (3):
- Cdh1 (cadherin 1): ISO from ClinVar PMID:25741868
- Opa1 (OPA1, mitochondrial dynamin like GTPase): ISO from ClinVar PMID:25326637
- Tbc1d24 (TBC1 domain family, member 24): IAGP from MouseDO; ISO from OMIM; ISO from ClinVar PMID:18414213

Disease: developmental and epileptic encephalopathy 16
A developmental and epileptic encephalopathy characterized by seizure onset in the first weeks or months of life, delayed or regression of psychomotor development, and hypotonia that has material basis in homozygous or compound heterozygous mutation in the TBC1D24 gene on chromosome 16p13.
Identifier: DOID:0080449
Synonyms: DEE16; early infantile epileptic encephalopathy 16; EIEE16
Parent terms: is a early infantile epileptic encephalopathy; is a autosomal recessive disease; is a developmental and epileptic encephalopathy
